Organism: Homo sapiens
Source: Enrichr
Each entry lists genes annotated to a Gene Ontology molecular function.

Myosin Phosphatase Regulator Activity (GO:0017020): DMPK, PPP1R12A, PPP1R12B, PPP1R12C, PPP1R16A, PPP1R16B
Sphingosine-1-phosphate Phosphatase Activity (GO:0042392): PLPP1, PLPP2, PLPP3, PLPP6, PLPP7, SGPP1, SGPP2
N-acetyllactosaminide beta-1,3-N-acetylglucosaminyltransferase Activity (GO:0008532): B3GNT2, B3GNT3, B3GNT4, B3GNT7, B3GNT8, B4GAT1
Four-way Junction Helicase Activity (GO:0009378): BLM, FANCM, RECQL, RECQL4, RECQL5, WRN
TRNA Pseudouridine Synthase Activity (GO:0106029): PUS1, PUS10, PUS3, PUS7, PUSL1, RPUSD1, TRUB1, TRUB2
NAD+-protein-aspartate ADP-ribosyltransferase Activity (GO:0140806): PARP1, PARP16, PARP2, PARP3, PARP6
Phosphatidylcholine Transfer Activity (GO:0120019): ABCA3, MTTP, PITPNA, PITPNB, PLTP, SCP2, STARD7, TMEM63B
NADPH Dehydrogenase (Quinone) Activity (GO:0008753): CBR3, CBR4, RTN4IP1, VAT1, VAT1L
NADPH Dehydrogenase Activity (GO:0003959): ADH4, CBR3, CBR4, CRYZ, RTN4IP1, TP53I3, VAT1, VAT1L
NMDA Glutamate Receptor Activity (GO:0004972): GRIN1, GRIN2A, GRIN2B, GRIN2C, GRIN2D, GRIN3A, GRIN3B
[Heparan Sulfate]-Glucosamine 3-Sulfotransferase Activity (GO:0008467): HS3ST1, HS3ST2, HS3ST3A1, HS3ST3B1, HS3ST4, HS3ST5, HS3ST6
Intramolecular Oxidoreductase Activity, Interconverting Aldoses and Ketoses (GO:0016861): GPI, HYI, MPI, MRI1, RPIA, TPI1
Carbon-nitrogen Ligase Activity, With Glutamine as amido-N-donor (GO:0016884): ASNS, CAD, CPS1, GATB, GMPS, NADSYN1, PFAS, QRSL1
Sodium Ion Binding (GO:0031402): ATP1A1, ATP1A2, CAPN3, PDXK, SCN8A, SLC34A2, SLC6A4, TDG
Histone H3K14ac Reader Activity (GO:0140015): BRD2, BRD7, DPF2, SETDB1, ZMYND8
Somatostatin Receptor Activity (GO:0004994): SSTR1, SSTR2, SSTR3, SSTR4, SSTR5
Uridylyltransferase Activity (GO:0070569): GALT, TUT1, TUT4, TUT7, UAP1, UAP1L1
Neurotrophin TRK Receptor Binding (GO:0005167): EFNA5, FRS2, GRB2, PIK3R1, PLCG1, SHC1
Neurotrophin TRKA Receptor Binding (GO:0005168): EFNA5, FRS2, GRB2, PIK3R1, PLCG1, SHC1
Neutral L-amino Acid:Sodium Symporter Activity (GO:0005295): SLC38A1, SLC38A2, SLC38A3, SLC38A4, SLC38A7, SLC6A15, SLC6A5, SLC6A9
Nitric-oxide Synthase Binding (GO:0050998): ACTB, ATP2B4, CAV1, DMD, NOS1AP, SCN5A, SNTA1
Oxo-acid-lyase Activity (GO:0016833): CLYBL, HMGCL, HMGCLL1, HOGA1, NPL
Inositol Trisphosphate Kinase Activity (GO:0051766): IPMK, ITPK1, ITPKA, ITPKB, ITPKC
7S RNA Binding (GO:0008312): EXOSC2, SRP14, SRP19, SRP54, SRP68, SRP72
Nuclear Glucocorticoid Receptor Binding (GO:0035259): NR4A1, NR4A2, NR4A3, NRIP1, SMAD3, STAT5B, TACC1, YWHAH
Neuregulin Binding (GO:0038132): ERBB3, ITGA6, ITGAV, ITGB3, ITGB4
Thiolester Hydrolase Activity (GO:0016790): ESD, HAGH, HAGHL, OLAH, PNKD, PPT2
Nucleoside Kinase Activity (GO:0019206): ADK, CMPK1, DCK, TK2, UCK1, UCK2, UCKL1
Nucleosome Array Spacer Activity (GO:0140750): SMARCA1, SMARCA2, SMARCA4, SMARCA5, SMARCAD1
Nucleotide Receptor Activity (GO:0016502): P2RX1, P2RX2, P2RX3, P2RX4, P2RX5, P2RX6, P2RX7
5'-3' RNA Exonuclease Activity (GO:0004534): CPSF3, DCP2, PLD3, PLD4, XRN1, XRN2
7SK snRNA Binding (GO:0097322): CCNT1, CCNT2, CDK9, DDX21, HEXIM1, HEXIM2, LARP7, MEPCE
Structural Constituent of Tooth Enamel (GO:0030345): AMELX, AMELY, ENAM, STATH, TUFT1
Opsonin Receptor Activity (GO:0001847): C3AR1, C5AR1, C5AR2, CD14, CR1
Oxidized DNA Binding (GO:0032356): MSH2, MSH3, MSH6, MUTYH, OGG1, RECQL4, RPS3, XRCC1
Aldehyde-lyase Activity (GO:0016832): ALDOA, ALDOB, ALDOC, DERA, HACL1, SGPL1, SHMT1, SHMT2
Hydroxymethyl-, Formyl- and Related Transferase Activity (GO:0016742): AMT, ATIC, FTCD, GART, MTFMT, SHMT1, SHMT2
Ammonia-lyase Activity (GO:0016841): FTCD, HAL, SDS, SDSL, SRR
Cadmium Ion Binding (GO:0046870): MT3, NOS1, NOS3, PRM2, SLC11A2
AMP Kinase Activity (GO:0004017): AK1, AK2, AK3, AK4, AK5, AK6, AK7, AK8

Collection: GO Molecular Function 2026
